Tissue expression cluster 12: Smooth muscle tissue - ECM organization
Homo sapiens, Human Protein Atlas

Genes (384):
AAR2, ABCC1, ABL1, ACAN, ACTA2, ACTB, ACTG2, ACTN1, ACTN4, ADAM33, ADAMTS1, ADAMTSL1, ADAMTSL3, ADGRE5, ADH5, ADIRF, ADRA2A, AEBP1, AFAP1, ALDH1B1, AMIGO2, ANGPT4, ANGPTL2, ANGPTL7, ANTXR1,
AOC3, ARHGAP1, ARHGAP10, ARHGEF39, ARID5A, ASPN, ATF3, ATF7, ATL3, ATP8B2, AVEN, AXL, BAG2, BGN, BMPR1A, BRK1, C11orf96, C12orf75, C1QTNF1, C1QTNF2, CACNA1C, CALD1, CAP1, CAPZB, CAVIN1,
CAVIN3, CCDC3, CCDC50, CCDC71L, CCDC80, CCN1, CCN2, CCN5, CD151, CD99, CDC42EP3, CDC42EP5, CDH13, CFD, CHRDL1, CHRDL2, CHSY3, CILP, CLCF1, CLIC4, CLMP, CNN1, COL14A1, COL4A6, COL6A2,
COL8A1, COMP, COPZ2, CORO1C, CRIP1, CRISPLD1, CRLF1, CRTAP, CRTC3, CSPG4, CSRP1, CSRP2, CXCL12, CYB5R3, CYTL1, DCHS1, DDR2, DENND3, DHRS2, DHX35, DIAPH2, DIMT1, DPT, DSTN, DUSP1,
EFEMP1, EHD2, ELN, EMILIN1, EMP3, ENAH, ENSG00000250424, ENTPD1, EOGT, EPS8, ESYT2, ETV6, EVA1C, EXT1, FAM180A, FAT4, FBLIM1, FBLN5, FBXL22, FGF7, FGFR1, FGL2, FHL5, FIBIN, FILIP1L,
FKBP10, FLNA, FMOD, FNDC1, FOSB, FOXC2, FOXD3, FOXL1, FOXP1, FOXP2, FOXS1, FXYD5, FZD1, GAS6, GDF7, GEM, GFRA3, GLIPR1, GLIPR2, GPC6, GPR20, GRK5, HAND1, HAND2, HAPLN3,
HEY2, HMCN1, HOXA3, HRCT1, HRH1, HSPG2, IGF1, IGFBP7, IL17B, ILK, INAFM2, ITGA1, ITGA10, ITGA11, ITGA5, ITGA8, ITGB1, ITGB3, ITGB5, ITGBL1, JAK2, KANK2, KCNE4, KCNK17, KCNMA1,
KCNMB1, KCTD10, KLF2, KLF7, KLF9, LAMA4, LGR6, LHFPL2, LIMS2, LMNA, LMOD1, LOXL1, LOXL4, LPP, LRP1, LTBP1, LTBP2, LTBP4, MAMDC2, MAP7D3, MARVELD1, MCAM, MED15, MEGF6, METTL24,
MFAP4, MFGE8, MFHAS1, MGP, MICAL1, MID1, MIF4GD, MMP14, MMP2, MMP23B, MRGPRF, MSC, MSRB3, MTHFD1L, MTHFD2, MYADM, MYH10, MYH11, MYH9, MYL6, MYL9, MYO1C, MYO1D, MYOC, MYOCD,
NAV1, NEURL1B, NFIB, NKX3-2, NPNT, NPR1, NPR2, NT5DC3, NTF3, NUCB1, OGN, OMD, OR51E2, OSR1, P2RX1, P4HA3, PALLD, PARD3B, PARVA, PCDH7, PCDHB16, PDE5A, PDK3, PDLIM1, PDZRN3,
PDZRN4, PGM5, PHF19, PI15, PID1, PIGT, PITPNB, PKD2, PLA2G2A, PLPP1, PLS3, PLXDC2, PODN, PPIC, PPP1R12A, PPP1R12B, PRDM6, PRELP, PRICKLE2, PRKG1, PRRX1, PRRX2, PRSS23, PTGFRN, PTGIR,
PTGIS, PTTG1IP, PXDN, QRFP, RAB23, RAP1A, RARA, RARRES1, RASL11A, RASL12, RASSF3, RBPMS, RCN3, RELA, RERGL, RGS5, RHOA, RHOB, RHOC, RNF26, ROCK1, RRAS, RSU1, RTL3, RUNX1,
S100A4, S100A6, S1PR3, SBSPON, SCARA5, SCUBE3, SEC24D, SELE, SERTAD3, SETBP1, SETD1B, SFRP2, SH3BGRL, SH3D19, SH3PXD2B, SHOX2, SLC22A3, SLC27A3, SLC37A3, SLMAP, SMAD7, SMOC2, SMTN, SNX7, SNX9,
SORBS1, SOST, SPOP, SPOPL, SPSB1, SRF, SSC5D, STEAP1, STK38L, STON1, STON1-GTF2A1L, SULF1, SUSD5, TACC1, TACR2, TAF5L, TAGLN, TASP1, TBX18, TBXA2R, TCF7L1, TCF7L2, TEAD3, TENT4B, TES,
TGFB1, TGFB1I1, TGM2, THBS2, THBS3, THOC5, TIMP1, TLN1, TMEM109, TMEM43, TNC, TNFRSF11B, TNRC18, TNS1, TPM4, TRABD2B, TRPC4, TSC22D3, TSPAN2, TUBB6, UGGT2, UNC45A, VASP, VCL, VIM,
VIT, WFDC1, WTIP, WWP2, WWTR1, XYLT1, ZFHX3, ZFP36, ZFP36L2
